Organism: Homo sapiens
Source: ChEA3 tissue library, upper GI
Content: genes co-expressed with the factor in samples of this tissue

Co-expressed genes (300):
KAT2A STAT6 NACAP8 ARHGAP45 RUNX1 P2RX1 EEF1A1P3 RECQL5 CYCSP52 CTB-47B11.1 BORCS8-MEF2B OR10A5 RPL30P5 DNASE1L1 TAF7L TMSB4Y PARP9 RPTN SP5 PIGCP1 TAF13 PPP1R14D FCRLB VPS26BP1 MOGS
TRIM68 ATN1 SLC17A9 TGM7 HERC2P10 CD4 AC007325.3 AC023491.1 ZC3H11B NLRP6 HNRNPKP2 TAS1R1 IRF9 RP11-3B12.4 IL24 LDB1 RP11-445P17.5 RGS18 SRRM2 CPNE9 NPIPB8 CSF2RB BMPR1AP1 PROS2P RP4-781L3.1
ANKRD26P4 CTD-2015B23.2 TLDC2 PGGT1BP1 RP11-26H16.4 PIK3R5 TST AL513122.2 MBOAT1 CORO6 PHRF1 FAM78A HMGB1P9 APH1A ZNF878 RP5-877J2.1 PVRIG RPL39P28 RPL21P5 SLC17A5 PLCB3 ZDHHC3 RUSF1 RP11-540D14.8 LY75-CD302
GCH1 RBL2 ABHD14A-ACY1 NCF2 RP4-725G10.3 MCL1 TRIB1 CHADL PDCD6IPP1 RP11-1319K7.1 RP11-195E2.2 RP11-344H11.5 IL18R1 MAT2A ICAM5 MROH7-TTC4 BCL2L2 F2RL1 MCM3AP PPRC1 GPAT3 SRPRA ADD1 PIK3C2B AKT1
NCKAP5L RPL23AP17 TRMT1 KCNG3 PTPN2 QRICH2 LENG8 BCL3 EHD3 AC073052.1 MINK1 SETDB1 CORIN PTPN18 SLC10A6 ATF6 PCNX3 GNA15 AGTR1 ATP8B2 SFRP2 CDK5RAP3 ZNF324B CASP1 DLG4
PLA1A ANO9 VILL PKD1P1 RP4-775C13.1 ITGAM CCNL2 EML4 KIAA1755 DOCK2 THBD ZNF319 POM121B DNM1P47 RPL21P104 SEPTIN14 TMEM259 MICALL2 TNFRSF14 DENND1C PKHD1L1 TMEM170B PTDSS2 PARVG HLA-E
IPO7P1 CSK CLCN7 EML3 KCTD8 RP11-514P8.6 SLC66A3 CYP2J2 STAT5B KANSL3 MTMR10 RP11-613M10.9 LZTR1 MLLT6 ACP5 CCDC71 STARD8 RP11-347J14.4 SHKBP1 NSRP1P1 TRH CTD-3138B18.4 EEF2 SRCAP ETS2
FGR PTK2B TXNDC11 CRTAM SLC25A5P1 TAS2R5 CHAD DPY19L1P2 SLC43A3 CCDC71L ACADVL GANAB PPDPF RPL21P4 EGR3 ALS2CL HNRNPA3P9 SUN1 SLC45A3 TACR2 TBC1D3P2 CYB5R1 PLB1 RP11-274B21.4 FER1L4
RNPS1 LRRC73 SEPTIN12 PARP10 ULK3 POLR2A FMN1 PPP1R37 NUCB1 MMP14 DRG2 RP11-486B10.4 BCL2A1 TMEM229B TAP2 SUPT6H PCYT1A TMEM63B LSR WDR6 EEF1A1P24 RP11-835E18.4 CABIN1 GAA AC006116.27
IGHVII-20-3 TET3 RP11-407N17.3 ELOVL1 PILRA NFE2L1 SH3PXD2B CDC42BPG MAML1 HOMER2 CCER2 CD247 FURIN AL034550.1 CD14 DPP7 PITX2 LIPA LRP5L GCN1 STPG3 RPL12P2 TUBGCP6 KCNE5 NLRC5
RABEP2 TMEM109 NPLOC4 IGFBP4 AXIN2 C21orf140 CC2D2B CH507-9B2.1 ITPR3 C6orf141 RPLP0 CCL3 CCL3L3 CNOT12 MAPK8IP3 AC009065.1 UNC5CL PRMT9 TRIM22 KRT16P2 PAN2 INVS RGL3 SLC6A6 CEACAM4
ZAP70 UGT3A1 HCG4 SNRNP70 OBSCN CCN3 MYO1F CD69 CLEC10A RPL37AP8 TMEM150A KCNN4 NPAS2 CTD-2550O8.5 TRIM50 XAB2 TNKS2 RAB11FIP3 OSCAR KLHL36 HSBP1L1 GNLY IKBKGP1 TM9SF4 BCL6B

Transcription factor: ATF6B (activating transcription factor 6 beta)
